phosphatidylinositol-mediated signaling
Xenopus tropicalis, Gene Ontology annotations

The series of molecular signals in which a cell uses a phosphatidylinositol-mediated signaling to convert a signal into a response. Phosphatidylinositols include phosphatidylinositol (PtdIns) and its phosphorylated derivatives.

Identifier: GO:0048015
Synonyms: phosphatidylinositol-mediated signal transduction; phosphatidylinositol-mediated signalling; phosphoinositide-mediated signaling; phosphoinositide-mediated signalling
Parent terms: is a intracellular signal transduction
Aspect: biological process
Evidence codes: IBA biological aspect of ancestor; IEA electronic annotation

Genes annotated directly: acts upstream of or within, IEA | involved in, IBA (4):
pik3ca, pik3cb, pik3cg, pik3c2a

Genes annotated directly: involved in, IBA (18):
LOC100488276, LOC100496658, pi4ka, pi4kb, pik3c2b, pik3c2g, pik3c3, plcb1, plcb2, plcb3, plcb4, plce1, plcg1, plcg2, plch1, plch2, plcl1, plcl2
